Kinase: CHEK2 (checkpoint kinase 2)
Species: Homo sapiens
Database: KEA3, PhosphoNetworks.rawKSI library
Content: substrates found on protein microarrays (PhosphoNetworks)

Substrates (48):
KHDRBS2, LZTS1, EIF2AK2, ZYX, R3HDM2, EZH1, HNRNPK, ZC3H7A, PLG, MLX, CSRP3, CSDE1, MYRF, MDM2, XRCC4, SARS1, SOX10, RBM17, CTTN, BFAR, MRPL18, MTA1, ACAP2, HCLS1, TRIP10,
SNRNP70, LIG1, AIRE, PPP1R13L, POP7, RXRG, EIF4B, TMIGD2, CRIP2, GPBP1L1, TBC1D10B, HLCS, NEUROD1, NCBP2, WDR45B, SMPX, EIF4H, ASAP3, OTUD7B, PRKAR1A, UBE2A, RSBN1, EXOSC7
